Gene list: PMC10286822-DataSheet 1.pdf-0-AKT2 AKT2
Species: Homo sapiens
Database: Enrichr library Rummagene kinases
Study: PMC10286822
Set type: gene sets mined from supplementary tables of open-access papers
Resource: https://rummagene.com/

Genes (10):
CHEK1 FANCF PTPN11 KRAS STK11 PIK3CB E2F1 BARD1 HOXB13 MSH2
